# autoimmune lymphoproliferative syndrome type 2B

Organism: Xenopus laevis
Source: Alliance of Genome Resources disease annotations
Evidence codes: IEA electronic annotation

An autoimmune lymphoproliferative syndrome that has material basis in homozygous mutation in the CASP8 gene on chromosome 2q33.

Associated genes (1):
- casp8.L (caspase 8 L homeolog): implicated via orthology, IEA based on CASP8 (Hsa)

Identifier: DOID:0110116
Synonyms: ALPS2B; ALPS with recurrent viral infections; autoimmune lymphoproliferative syndrome type 2B (ALPS2B); autoimmune lymphoproliferative syndrome, type IIB; autoimmune lymphoproliferative syndrome with recurrent viral infections; caspase 8 deficiencies
Parent terms: is a autosomal recessive disease; is a autoimmune lymphoproliferative syndrome
